Set: Macrophages challenged with bsr 15 min p<0.005 and fold change >1.5
Species: Homo sapiens
Database: Enrichr library Enrichr Users Contributed Lists 2020
Set type: gene lists contributed by users
Resource: https://maayanlab.cloud/Enrichr

Genes (305):
ABCA1, ACOD1, ACP5, ADAM8, ADM, ADORA2A, ADORA2B, AHR, ANXA2, ANXA2P2, ARID5A, ARL5B, ATF4, BANP, BCL10, BCL2L11, BCL3, BIRC3, BRAF, BRD2, BSG, BTG2, C3, C5AR1, C5AR2,
CASP4, CASP5, CCL2, CCL22, CCL5, CCR1, CD14, CD40, CD44, CD47, CD80, CD86, CD9, CDK5R1, CDKN1A, CEBPB, CEBPE, CFLAR, CISH, CLEC4D, CLEC4E, CLIC4, CREM, CSF1, CSF2,
CSF2RB, CSF3, CTNNB1, CTSC, CTSZ, CX3CL1, CXCL1, CXCL10, CXCL2, CXCL3, CXCR4, CYBB, DNAJB6, DRD1, DUSP1, DUSP5, EGLN1, EGR1, EGR2, EIF4E, ENO1, ENTPD1, ERBIN, ERO1A, ERRFI1,
ETS2, EZR, F10, F3, FABP4, FAS, FOS, FOSB, FOSL1, FZD5, GADD45A, GAPDH, GDF15, GJA1, GLRX, GNA13, GPR132, GPR84, GTF2B, HAVCR2, HBEGF, HCAR2, HCAR3, HDAC5, HDC,
HEXIM1, HIPK1, HIVEP3, HMGA1, HSPA1A, HSPA1B, HTATIP2, ICAM1, ICOSLG, ID1, ID2, ID3, IFIH1, IFNAR1, IFNB1, IKBKE, IL10, IL10RA, IL10RB, IL11, IL18RAP, IL1A, IL1B, IL1RN, IL23A,
IL27, IL33, IL33R, IL36A, IL4R, IL6, INHBA, INSIG1, IRAK2, IRAK3, IRF4, ITGA5, ITGAV, ITGAX, ITGB2, JAG1, JAG2, JAK2, JMJD1C, JUNB, JUND, KDM6B, KLF2, KLF4, KRAS,
LCN2, LCP2, LDLR, LIF, LIPG, LITAF, LMNA, LONP1, LRPAP1, LRRK2, LTA, LYN, LYZ, MALT1, MAP2K3, MAP2K4, MAP3K14, MBTD1, MCAM, MCL1, MCOLN2, MDM2, MEFV, MIF, MMP13,
MMP14, MMP9, MXI1, NAB2, NDRG1, NFATC1, NFE2L2, NFIL3, NFKB1, NFKB2, NFKBIA, NFKBIB, NFKBID, NFKBIE, NFKBIZ, NLRP3, NOD2, NPY, NR4A1, NR4A2, NRP2, NUPR1, ODC1, OLR1, OSBPL8,
OSM, P2RY2, PAF1, PDE4B, PELI1, PER1, PGF, PGK1, PIK3R1, PIM1, PKM, PLA2G5, PLAT, PLAUR, POPDC2, POR, PPARD, PPP1R15A, PPP2CA, PRDM1, PROCR, PSEN2, PTAFR, PTGES, PTGS2,
PTPN22, PTPRJ, RAMP3, RAP1B, RAP1BL, RARG, RC3H1, RDH8, REL, RELA, RELB, RETN, RFFL, RHOB, RIPK2, RLIM, RUNX1, RUNX3, S100A10, S100A8, SASH1, SDC1, SDC4, SELE, SERPINE1,
SFN, SKIL, SLC16A3, SLC7A11, SLPI, SMAD3, SMAD7, SNAI1, SOCS1, SOCS3, SOD2, SPHK1, SPP1, SPRY2, SQSTM1, SRC, SRF, STAT3, STK40, STX11, SYK, TANK, TCIM, TET2, TGFB1,
TGFBR1, TGM2, THBD, THBS1, THBS4, TICAM1, TLR2, TLR9, TNC, TNF, TNFAIP3, TNFRSF12A, TNFRSF1B, TNFRSF9, TNFSF13B, TNFSF14, TRAF1, TRAF5, TREM1, TREX1, TSC22D1, TSC22D3, TSLP, VEGFA, YWHAZ,
ZC3H12A, ZC3HAV1, ZFP36, ZNF451, ZYX
